Chromosomal breakage induced by crosslinking agents
Homo sapiens, DisGeNET, all sources

UMLS: C4021737
Class: Finding

Score 0.1 to 0.3 (8):
- BRCA2 (BRCA2 DNA repair associated)
- FANCA (FA complementation group A)
- FANCC (FA complementation group C)
- FANCD2 (FA complementation group D2)
- FANCE (FA complementation group E)
- FANCI (FA complementation group I)
- PALB2 (partner and localizer of BRCA2)
- BRIP1 (BRCA1 interacting DNA helicase 1)
